PMC12227274-CUP-52-523-s001.pdf-3-POU5F1_POU5F1
Homo sapiens, Harmonizome dataset Rummagene Transcription Factor Associations 2026

Study: PMC12227274
Set type: transcription factor
Association: gene-transcription factor associations from automated text-mining of biomedical literature
Measurement: association by text-mining

Genes (17):
- PPARG (peroxisome proliferator activated receptor gamma)
- PPARGC1A (PPARG coactivator 1 alpha)
- PPFIBP1 (PPFIB scaffold protein 1)
- PPP1CB (protein phosphatase 1 catalytic subunit beta)
- PPP2R1B (protein phosphatase 2 scaffold subunit Abeta)
- PRCC (proline rich mitotic checkpoint control factor)
- PRDM10 (PR/SET domain 10)
- PRDM16 (PR/SET domain 16)
- PRKACA (protein kinase cAMP-activated catalytic subunit alpha)
- PRKAR1A (protein kinase cAMP-dependent type I regulatory subunit alpha)
- PRKAR2A (protein kinase cAMP-dependent type II regulatory subunit alpha)
- PRKG2 (protein kinase cGMP-dependent 2)
- PRRX2 (paired related homeobox 2)
- PSIP1 (PC4 and SRSF1 interacting protein 1)
- PSMD2 (proteasome 26S subunit ubiquitin receptor, non-ATPase 2)
- PSPH (phosphoserine phosphatase)
- PTPRK (protein tyrosine phosphatase receptor type K)
